Organism: Mus musculus
Source: SMPDB, Enrichment Map gene sets
Note: members projected from human orthologs

Genes (9):
- Cyp2b10 (cytochrome P450, family 2, subfamily b, polypeptide 10)
- Cyp2d22 (cytochrome P450, family 2, subfamily d, polypeptide 22)
- Fmo1 (flavin containing monooxygenase 1)
- Ugt1a9 (UDP glucuronosyltransferase 1 family, polypeptide A9)
- Esr1 (estrogen receptor 1 (alpha))
- Cyp3a16 (cytochrome P450, family 3, subfamily a, polypeptide 16)
- Ugt1a5 (UDP glucuronosyltransferase 1 family, polypeptide A5)
- Fmo3 (flavin containing monooxygenase 3)
- Sult1a1 (sulfotransferase family 1A, phenol-preferring, member 1)

Pathway: Tamoxifen Action Pathway
Identifier: SMP0000471
